Organism: Homo sapiens
Source: MSigDB 2026.2.Hs, Human Phenotype Ontology

Members (31):
- ABCB4 (ATP binding cassette subfamily B member 4)
- ABCD1 (ATP binding cassette subfamily D member 1)
- BCAP31 (B cell receptor associated protein 31)
- BCS1L (BCS1 ubiquinol-cytochrome c reductase complex chaperone)
- CD40LG (CD40 ligand)
- CIITA (class II major histocompatibility complex transactivator)
- CLDN1 (claudin 1)
- DCDC2 (doublecortin domain containing 2)
- DOCK8 (dedicator of cytokinesis 8)
- DZIP1L (DAZ interacting zinc finger protein 1 like)
- FLT3LG (fms related receptor tyrosine kinase 3 ligand)
- IFT140 (intraflagellar transport 140)
- IGHG2 (immunoglobulin heavy constant gamma 2 (G2m marker))
- IGKC (immunoglobulin kappa constant)
- IL21R (interleukin 21 receptor)
- IL36RN (interleukin 36 receptor antagonist)
- ITCH (itchy E3 ubiquitin protein ligase)
- ITGAV (integrin subunit alpha V)
- KIF12 (kinesin family member 12)
- MAP2K1 (mitogen-activated protein kinase kinase 1)
- MED12 (mediator complex subunit 12)
- NRAS (NRAS proto-oncogene, GTPase)
- OAS2 (2'-5'-oligoadenylate synthetase 2)
- PKHD1 (PKHD1 ciliary IPT domain containing fibrocystin/polyductin)
- PSKH1 (protein serine kinase H1)
- REL (REL proto-oncogene, NF-kB subunit)
- RFX5 (regulatory factor X5)
- RFXANK (regulatory factor X associated ankyrin containing protein)
- RFXAP (regulatory factor X associated protein)
- WDR35 (WD repeat domain 35)
- XIAP (X-linked inhibitor of apoptosis)

Gene list: HP_CHOLANGITIS
Cholangitis. Inflammation of the biliary ductal system, affecting the intrahepatic or extrahepatic portions, or both. [https://orcid.org/0000-0002-0736-9199, PMID:21994886]
Exact source: HP:0030151
